Term: cleft lip
Species: Homo sapiens
Database: DISEASES (Jensen lab), experiments channel; confidence from 1 to 5
Description: An orofacial cleft that is characterized by a congenital defect in the upper lip where the maxillary prominence fails to merge with the merged medial nasal prominences.
Identifier: DOID:9296
Synonyms: cheiloschisis; Cleft Lips; Cleft lip with or without cleft palate; complete unilateral cleft lip; Harelip; hare lip
Parent terms: is a orofacial cleft; is a Mouth Abnormalities; is a lip disease

Genes annotated directly: confidence 2, TIGA (37):
- ABCA4 (ATP binding cassette subfamily A member 4)
- ADCY9 (adenylate cyclase 9)
- ARHGAP29 (Rho GTPase activating protein 29)
- ARID3B (AT-rich interaction domain 3B)
- C1orf74 (chromosome 1 open reading frame 74)
- CLK3 (CDC like kinase 3)
- CREBBP (CREB binding lysine acetyltransferase)
- CYRIA (CYFIP related Rac1 interactor A)
- EDC3 (enhancer of mRNA decapping 3)
- ENO4 (enolase 4)
- ERP29 (endoplasmic reticulum protein 29)
- FAABTP (fatty acid amide binding transmembrane protein)
- FSBP (fibrinogen silencer binding protein)
- HECTD4 (HECT domain E3 ubiquitin protein ligase 4)
- HSD11B1 (hydroxysteroid 11-beta dehydrogenase 1)
- IRF6 (interferon regulatory factor 6)
- KCNK18 (potassium two pore domain channel subfamily K member 18)
- MAFB (MAF bZIP transcription factor B)
- NAA25 (N-alpha-acetyltransferase 25, NatB auxiliary subunit)
- NTN1 (netrin 1)
- PAX7 (paired box 7)
- PIK3R5 (phosphoinositide-3-kinase regulatory subunit 5)
- RAB21 (RAB21, member RAS oncogene family)
- RAD54B (RAD54 homolog B)
- SHTN1 (shootin 1)
- STX8 (syntaxin 8)
- SYT14 (synaptotagmin 14)
- TANC2 (tetratricopeptide repeat, ankyrin repeat and coiled-coil containing 2)
- TAS1R2 (taste 1 receptor member 2)
- THAP2 (THAP domain containing 2)
- TMEM116 (transmembrane protein 116)
- TRAF3IP3 (TRAF3 interacting protein 3)
- TRAFD1 (TRAF-type zinc finger domain containing 1)
- UTP25 (UTP25 small subunit processome component)
- VAX1 (ventral anterior homeobox 1)
- VIRMA (vir like m6A methyltransferase associated)
- ZFC3H1 (zinc finger C3H1-type containing)

Genes annotated directly: confidence 1, TIGA (69):
- BEGAIN (brain enriched guanylate kinase associated)
- C17orf67 (chromosome 17 open reading frame 67)
- CBLN2 (cerebellin 2 precursor)
- CCDC63 (coiled-coil domain containing 63)
- CDK2 (cyclin dependent kinase 2)
- CMSS1 (cms1 ribosomal small subunit homolog)
- CUX2 (cut like homeobox 2)
- CYP11A1 (cytochrome P450 family 11 subfamily A member 1)
- DCAF4L2 (DDB1 and CUL4 associated factor 4 like 2)
- DEPDC5 (DEP domain containing 5, GATOR1 subcomplex subunit)
- DGKA (diacylglycerol kinase alpha)
- DLK1 (delta like non-canonical Notch ligand 1)
- DRG1 (developmentally regulated GTP binding protein 1)
- EIF4B (eukaryotic translation initiation factor 4B)
- EPHA3 (EPH receptor A3)
- ERBB3 (erb-b2 receptor tyrosine kinase 3)
- ESYT1 (extended synaptotagmin 1)
- FANCC (FA complementation group C)
- FGF10 (fibroblast growth factor 10)
- FGFR1 (fibroblast growth factor receptor 1)
- FGFR4 (fibroblast growth factor receptor 4)
- FILIP1L (filamin A interacting protein 1 like)
- FRMD6 (FERM domain containing 6)
- GADD45G (growth arrest and DNA damage inducible gamma)
- GOSR2 (golgi SNAP receptor complex member 2)
- GRM5 (glutamate metabotropic receptor 5)
- IKZF4 (IKAROS family zinc finger 4)
- IRF2 (interferon regulatory factor 2)
- KRT18 (keratin 18)
- KRT8 (keratin 8)
- LETM2 (leucine zipper and EF-hand containing transmembrane protein 2)
- LINC03042 (long independently transcribed non-coding RNA 3042)
- LRRC37A2 (leucine rich repeat containing 37 member A2)
- MSX1 (msh homeobox 1)
- MYL2 (myosin light chain 2)
- NOG (noggin)
- NSD1 (nuclear receptor binding SET domain protein 1)
- NSD3 (nuclear receptor binding SET domain protein 3)
- P3H2 (prolyl 3-hydroxylase 2)
- PA2G4 (proliferation-associated 2G4)
- PISD (phosphatidylserine decarboxylase)
- PMEL (premelanosome protein)
- PRR14L (proline rich 14 like)
- PTCH1 (patched 1)
- PTPN11 (protein tyrosine phosphatase non-receptor type 11)
- RAB5B (RAB5B, member RAS oncogene family)
- RASSF9 (Ras association domain family member 9)
- RPH3A (rabphilin 3A)
- RPL41 (ribosomal protein L41)
- RPL6 (ribosomal protein L6)
- RPRML (reprimo like)
- RPS26 (ribosomal protein S26)
- SEMA4D (semaphorin 4D)
- SEMA7A (semaphorin 7A (JohnMiltonHagen blood group))
- SFI1 (SFI1 centrin binding protein)
- SPRY2 (sprouty RTK signaling antagonist 2)
- SUOX (sulfite oxidase)
- TAF1B (TATA-box binding protein associated factor, RNA polymerase I subunit B)
- THADA (THADA armadillo repeat containing)
- TNS2 (tensin 2)
- TP63 (tumor protein p63)
- TYR (tyrosinase)
- UBL7 (ubiquitin like 7)
- UIMC1 (ubiquitin interaction motif containing 1)
- WNT3 (Wnt family member 3)
- WNT9B (Wnt family member 9B)
- ZC3H10 (zinc finger CCCH-type containing 10)
- ZFP36L2 (ZFP36 like 2 zinc finger CCCH-type)
- ZNF346 (zinc finger protein 346)
